Transcription factor: TFDP1 (transcription factor Dp-1)
Species: Homo sapiens
Database: ChEA3, ARCHS4 co-expression library
Content: the 300 genes whose expression follows the factor's most closely across public RNA-seq samples

Co-expressed genes (300):
KIFC1 HDGF INCENP LMNB2 SSRP1 HNRNPAB U2AF2 MYBL2 NCAPD2 LMNB1 PRPF19 YBX1 E2F1 TRIM28 HNRNPL EIF4G1 LRRC59 RACGAP1 ALYREF HNRNPUL1 ABCB10 ATAD3A RRM2 TYMS FOXM1
EIF5A MAZ H2AX MCM5 RAD23B CPOX NCAPG2 GANAB POLD1 TPX2 CARM1 ARHGAP11A IRAK1 CCNA2 VARS1 MCM4 TCF19 NSD2 PCNA PES1 DAZAP1 RCC2 UBTF EIF3B SERBP1
TTLL12 SLC7A1 TCF3 CDCA5 PRPF8 CAD SRSF1 FEN1 ANP32A ATAD2 GCN1 KPNB1 WDR5 RAVER1 PA2G4 PRRC2A HASPIN MCM3 CHAF1A MTA2 TRAF7 CDC25A SMC1A ILF3 RCC1
EEF2 HIRA FANCI LARP1 CLUH NACC1 PKMYT1 DHFR IPO7 NCAPD3 TOPBP1 NUP210 PRKDC XPO7 IPO5 TMPO HNRNPU RECQL4 PPP6R1 CEP55 AK2 MCM6 LIG1 PSMD3 PKM
HCFC1 TAF15 ZNF598 BLTP2 FAM120A SLC1A5 SMC4 UBE2S NCAPH STIP1 MYBBP1A ANLN FKBP4 SZRD1 NSUN2 KIF2C TRIM10 TACC3 AHCY HMMR KIF11 NOP9 BOP1 PRC1 MCM7
NUP205 HDAC1 SF3A1 SRRT PRKCSH SENP3 FUS NELFB CALR EIF2AK1 HNRNPA3 TK1 UPF1 CCT7 NOC2L E2F8 EIF4H HMBS ICMT DHX9 PHB2 EXO1 TSSK5P E2F4 USP5
THOP1 EPB42 HNRNPUL2-BSCL2 LRPPRC EIF3C RPL4 HNRNPK RANGAP1 SHCBP1 ESPL1 TFRC PPP1R14B MTA1 TRIP13 CLPTM1L CDC6 PAICS SPAG5 HSPD1 ANK1 NUP153 HNRNPD NUP188 AHSP SPTA1
DEK SMG5 GATAD2A NOP14 RFC3 HNRNPM QSOX2 ENTR1 IPO4 POM121 RPL7A KDM5C DDX54 ANKRD52 PLK1 HEMGN FECH CCT3 PABPC4 NOLC1 NCAPG RPL8 PPM1G TICRR SND1
DDB1 PHF19 SMC2 ZWINT POLE DHX37 SCRIB CKAP5 BAG6 GYPA LONP1 ACTR2 PARP1 KEL PRMT1 JPT2 HMGB2 CHERP CCNF SYNCRIP KIF4A SART1 ZDHHC5 MTHFD1 UBE2M
SF3B3 UBE3C BUB1B CNOT1 TOP1 SNRNP200 P4HB TRAP1 ACLY SRSF2 SMARCD2 NPM3 CANX CDC20 KHSRP ETF1 EIF3A CDKN2C CPSF7 CCT5 DDX11 CDT1 SNRPA INTS1 RPS7
RAD21 BSG SEC61A1 IQGAP3 APH1A SF3B2 ACTN4 PSMD2 DTL MLEC ARHGDIA SLC25A10 SRM CCAR2 RAB35 DDX21 DUS1L MOGS ELOCP4 NMTRS-TGA3-1 IGHD1-1 IGHD1-14 IGHD1-20 IGHD1-26 IGHD1-7
IGHD1OR15-1A IGHD1OR15-1B IGHD2-21 IGHD4-11 IGHD4-17 IGHD4-23 IGHD4-4 IGHD4OR15-4A IGHD4OR15-4B IGHD5-12 IGHD5-18 IGHD5-24 IGHD5-5 IGHD5OR15-5A IGHD5OR15-5B IGHD6-13 IGHD6-19 IGHD6-25 IGHD6-6 IGHD7-27 IGHVIII-22-2 TRBD1 TRDD1 TRDD2 TRDD3
